Organism: Bos taurus
Source: Gene Ontology annotations
Aspect: biological process
Evidence codes: IBA biological aspect of ancestor; IEA electronic annotation; ISS sequence or structural similarity

Genes annotated directly (1):
- AHSG (alpha 2-HS glycoprotein): involved in, ISS; IBA

Genes annotated directly: involved in, IEA (4):
FGF23, GREM1, PTK2B, SRGN

Further genes annotated to more specific terms (1):
- RFLNB (refilin B)

GO term: negative regulation of bone mineralization
Any process that stops, prevents, or reduces the frequency, rate or extent of bone mineralization.
Identifier: GO:0030502
Synonyms: down regulation of bone mineralization; down-regulation of bone mineralization; downregulation of bone mineralization
Parent terms: is a negative regulation of ossification; is a regulation of bone mineralization; is a negative regulation of biomineral tissue development
Regulates: negatively regulates bone mineralization
Child terms with annotated genes: negative regulation of bone mineralization involved in bone maturation (2)
